# Sant-myb domain transcription factors (SANT-MYB-TF)

Organism: Drosophila melanogaster
Source: FlyBase gene groups

Members (4):
Myb, apt, Pbp95, Bdp1

Identifier: FBgg0000759
Parent terms: subgroup of Helix-turn-helix transcription factors (HTH); subgroup of Sant-myb domain proteins (SANT-MYB)
